Organism: Danio rerio
Source: Gene Ontology annotations
Aspect: molecular function
Evidence codes: IDA direct assay

Genes annotated directly (1):
- sdcbp: enables, IDA PMID:22399807

GO term: syndecan binding
Binding to syndecan, an integral membrane proteoglycan (250-300 kDa) associated largely with epithelial cells.
Identifier: GO:0045545
Parent terms: is a proteoglycan binding
